oxygen carrier activity
Sus scrofa, Gene Ontology annotations

Binding to oxygen and delivering it to an acceptor molecule or a specific location.

Identifier: GO:0005344
Parent terms: is a molecular carrier activity
Aspect: molecular function
Evidence codes: IBA biological aspect of ancestor; IEA electronic annotation; ISS sequence or structural similarity

Genes annotated directly (2):
- NGB (neuroglobin): enables, IBA; IEA
- MB (myoglobin): enables, ISS; IBA

Genes annotated directly: enables, IBA (11):
- HBA
- P02009
- HBM (hemoglobin subunit mu)
- LOC110259958 (hemoglobin subunit alpha)
- P04246
- HBE1 (hemoglobin subunit epsilon 1)
- F1RII5
- HBQ1 (hemoglobin subunit theta 1)
- HBZ (hemoglobin subunit zeta)
- HBB (hemoglobin, beta)
- A0A287BS91
